CENPA (centromere protein A)
Homo sapiens, ChEA3 tissue library, hematopoietic

Content: genes co-expressed with the factor in samples of this tissue

Co-expressed genes (300):
RUMY2 CDC20 KIF11 CTD-2224J9.8 TOP2A KIF2C HMMR CCNB1 CCNA2 TPX2 KIFC1 UBE2V1P10 UBE2S CDK1 CDKN3 DEPDC1 RP11-91K8.2 RACGAP1 RAN KIF20A PLK1 ANLN H2AX SLC1A5 CDCA8
RP11-236P24.1 HDGF TTLL12 CDCA2 SSRP1 HERC2P7 OR6C71P RANBP1 LMNB1 C1QBP RAC3 RRM2 SAPCD2 MKI67 DLGAP5 ABHD16B LMNB2 ALG1L7P CCNF UBE2M RUMY1 CYCS SRSF1 PSMD3 NUF2
PTGES3 RBM42 ATP1A1 YWHAG NCAPG CALM3 SHISA7 ZHX1 TUBB BOP1 YBX1 TYMS SAP18P3 KPNA2 DHFR TOMM40 LRRC59 MRPL12 RP11-564D11.3 BCL2L12 PFDN6 EIF5A HNRNPAB ERH RPP25
WBP1LP2 BUB1 HES6 RECQL4 SLC38A5 FAM219A GAL KIF4A TUBA1B EIF4G1 HMGB2 BUB1B SERBP1 CDKN2C KHSRP SLC6A8 RANGAP1 HNRNPA2B1 SLC7A1 NUCKS1 SLC43A3 FOXM1 HIRA SRSF9 NOC2L
ECI1 SLC25A10 SCD WDR5 SPRTN ELAVL1 ODC1 PRPF19 RUMY4 AARS1 RHAG ASF1B ATAD3A HK1 KIF18B UBAC1 TMPO NCAPD2 SERPINH1P1 CENPE PRELID1 RUMY3 GARS1 NUP205 VARS1
HASPIN KCNH2 HSPA8 NACC1 AP1S1 ISOC2 CDCA5 CARM1 FKBP4 MAGEA9 PODXL2 KIRREL2 CYC1 ALYREF ANKRD63 FAM89A HMGA1 NMU CCDC106 FASN PTBP1 IPO7 ADIPOR2 CTU1 PRKDC
GSTM3P1 PDAP1 STIP1 CLCN4 EIF2AK1 ATP5MF FEN1 LARP1 CBX8 ARHGAP11A KNSTRN TRIM28 SPDL1 CDC34 XPOT DUT CPOX U2AF2 MAZ TUBB4B LSM4 VN1R42P MCM2 KIF15 HSPE1
BIRC5 KIF26A FDXR SQLE GRIN2D TFDP1 SMC4 TRAP1 NDUFAF4P4 MCM4 MTA2 TOP1 TMEM63B KLF1 FBXL13 B3GALT6 UBE2SP2 CLTC NPM3 UQCRH PHGDH ERI2 PSMG1 CLUH PCNA
B4GALNT1 CEP55 NEK2 NCS1 FADS1 AURKB FNDC3CP CDC20P1 HNRNPM PKMYT1 PSAT1 C6orf89 NCAPH ICMT KBTBD4 GYPA MAGEA6 ARVCF RCC1 ZNF853 DNAJC6 MLLT1 DUSP5P1 PPP1R14B TGFBR3L
ABCB10 PCYT2 TMUB1 DAZAP1 EPOP MGAT3 AURKA CTXN1 BANF1P3 RHEB SREBF1 SPAG5 DHCR24 RP11-666O2.4 UBE2T PSRC1 PSMD2 RAB3IL1 ZNF777 TMEM198 SREBF2 DHCR7 RP11-258C19.4 LONP1 TUBA1C
USP5 HNRNPR SLC7A5 RRS1 NELFB IL31 HCN2 MYBPH CSPG5 CYP2G1P HNRNPA3 PRMT5 CHERP GNG13 ANP32B BSG IDH2 VN1R20P SCRIB HNRNPF ARL6IP1 CHTF8 FADS2 COX5A GJD3
GIMAP3P PPM1G DNMT1 DLX1 CERS1 KRT8P5 PBK CDC42P4 NAA50 TTK TLCD4 WNT6 PRC1 IGSF3 CBARP PYCR1 STK11 FDFT1 PPFIA3 CA8 ESPL1 TNPO2 GBX2 ZNRF2P2 UBE2C
